Organism: Homo sapiens
Source: Rat Genome Database disease ontology annotations
Evidence codes: EXP inferred from experiment; IAGP association of genotype and phenotype

Genes annotated directly (1):
- OCRL (OCRL inositol polyphosphate-5-phosphatase): EXP from CTD PMID:9430698; IAGP from ClinVar; IAGP from OMIM; 23 more

Further genes annotated to more specific terms (2):
CLDN16, CLDN19

Disease: oculocerebrorenal syndrome
A syndrome that has material basis in mutation in the OCRL gene on chromosome Xq26 and that is characterized by hydrophthalmia, cataract, mental retardation, vitamin D-resistant rickets, amino aciduria, and reduced ammonia production by the kidney.
Identifier: DOID:1056
Synonyms: cerebro oculo renal syndrome; cerebrooculorenal syndrome; Lowe Bickel syndrome; Lowe disease; Lowe oculocerebrorenal syndrome; Lowe syndrome
Parent terms: is a X-linked recessive disease; is a syndrome; is a renal tubular transport disease; is a Metabolic Brain Diseases, Inborn; is a Amino Acid Transport Disorders, Inborn; is a Multiple Abnormalities
Child terms with annotated genes: renal hypomagnesemia 5 with ocular involvement (2)
